Organism: Caenorhabditis elegans
Source: Alliance of Genome Resources disease annotations
Evidence codes: IEA electronic annotation

Associated genes (1):
- rpt-2 (putative 26S proteasome regulatory subunit 4): implicated via orthology, IEA based on PSMC1 (Hsa), Rpt2 (Dme)

Disease: neurodevelopmental disorder with poor growth, spastic tetraplegia, and hearing loss
An autosomal recessive intellectual developmental disorder that is characterized by poor growth, spastic tetraplegia, and hearing loss and that has material basis in homozygous mutation in the PSMC1 gene on chromosome 14q32.
Identifier: DOID:0081324
Synonyms: Birk-Aharoni syndrome; BKAH; NEDGTH
Parent terms: is a autosomal recessive intellectual developmental disorder; is a quadriplegia; is a Hearing Loss; is a Growth Disorders
